Basal Ganglia Hemorrhage
Rattus norvegicus, Rat Genome Database disease ontology annotations

Bleeding within the subcortical regions of cerebral hemispheres (BASAL GANGLIA). It is often associated with HYPERTENSION or ARTERIOVENOUS MALFORMATIONS. Clinical manifestations may include HEADACHE; DYSKINESIAS; and HEMIPARESIS.

Identifier: DOID:9002599
Synonyms: Basal Ganglionic Hemorrhage; Hematoma, Basal Ganglia
Parent terms: is a basal ganglia cerebrovascular disease; is a Cerebral Hemorrhage
Evidence codes: ISO sequence orthology

Genes annotated directly (1):
- Gsn (gelsolin): severity, ISO PMID:23142649
